# arteriovenous malformation

Organism: Drosophila melanogaster
Source: Alliance of Genome Resources disease annotations
Evidence codes: IEA electronic annotation

A hemangioma that is characterized by a configuration of blood vessels that shunts arterial blood directly into veins by bypassing the capillary system.

Associated genes (11):
- CG30496 (uncharacterized protein): implicated via orthology, IEA based on GLMN (Hsa)
- Arr1 (Arrestin 1): marker via orthology, IEA based on Arrb2 (Rno)
- Nos (Nitric oxide synthase): marker via orthology, IEA based on Nos3 (Rno)
- vap (vacuolar peduncle): implicated via orthology, IEA based on RASA1 (Hsa)
- Ance (Angiotensin converting enzyme): marker via orthology, IEA based on Ace (Rno)
- Acer (Angiotensin-converting enzyme-related): marker via orthology, IEA based on Ace (Rno)
- Arr2 (Arrestin 2): marker via orthology, IEA based on Arrb2 (Rno)
- CG32683 (uncharacterized protein): marker via orthology, IEA based on Arrb2 (Rno)
- Timp (Tissue inhibitor of metalloproteases): marker via orthology, IEA based on Timp4 (Rno)
- krz (kurtz): marker via orthology, IEA based on Arrb1 (Rno), Arrb2 (Rno)
- sax (saxophone): implicated via orthology, IEA based on acvrl1 (Dre)

Further genes annotated to more specific terms (5):
Mad MAN1 Pvr Ras85D SerRS

Identifier: DOID:11294
Synonyms: arteriovenous hemangioma; arteriovenous malformations; cirsoid aneurysm; racemose aneurysm; racemose angioma; racemose hemangioma
Parent terms: is a hemangioma; is a Vascular Malformations
Child terms with annotated genes: arteriovenous malformations of the brain (6)
